Organism: Macaca mulatta
Source: Gene Ontology annotations
Aspect: biological process
Evidence codes: IEA electronic annotation

Genes annotated directly (2):
- TNFAIP3 (TNF alpha induced protein 3): involved in, IEA
- ACOD1 (aconitate decarboxylase 1): involved in, IEA

GO term: tolerance induction to lipopolysaccharide
Tolerance induction directed at lipopolysaccharide antigens.
Identifier: GO:0072573
Synonyms: tolerance induction to LPS
Parent terms: is a tolerance induction; is a negative regulation of lipopolysaccharide-mediated signaling pathway; part of cellular response to lipopolysaccharide
